Organism: Arabidopsis thaliana
Source: Gene Ontology annotations
Aspect: biological process
Evidence codes: IEA electronic annotation; IMP mutant phenotype

Genes annotated directly (4):
- SPDS3 (spermidine synthase 3): involved in, IEA
- EMB3006 (embryo defective 3006): acts upstream of or within, IMP PMID:34850467
- SPDS2 (spermidine synthase 2): involved in, IEA
- SPDS1 (spermidine synthase): involved in, IEA

Further genes annotated to more specific terms (28):
ACL5, ADC1, ADC2, ARGAH1, ARGAH2, AT1G31690, AT1G31710, AT2G25150, AT2G42490, AT3G17717, AT3G25570, AT3G43670, AT3G47170, AT5G15950, BUD2, CuAO1, CYP98A8, CYP98A9, DHS, EMB1873, NLP1, PAO1, PAO2, PAO3, PAO4,
PAO5, SAMDC, SDT

GO term: polyamine metabolic process
The chemical reactions and pathways involving polyamines, any organic compound containing two or more amino groups.
Identifier: GO:0006595
Synonyms: polyamine metabolism
Parent terms: is a biogenic amine metabolic process
Child terms with annotated genes: polyamine biosynthetic process (15); polyamine catabolic process (11); spermine metabolic process (10); spermidine metabolic process (18); putrescine metabolic process (12)
